# UBE2E2-AS1

Organism: Homo sapiens
Source: Enrichr library lncHUB lncRNA Co-Expression
Set type: genes whose expression correlates most with the named gene across public RNA-seq samples
Resource: https://amp.pharm.mssm.edu/lnchub/

Genes (100):
- AGBL5 (AGBL carboxypeptidase 5)
- ALKBH7 (alkB homolog 7, RNA demethylase)
- ANKRD13C-DT (ANKRD13C divergent transcript)
- ARIH2OS (ARIH2 opposite strand lncRNA)
- ATPAF1 (ATP synthase mitochondrial F1 complex assembly factor 1)
- BANF1 (barrier to autointegration nuclear assembly factor 1)
- BCAM (basal cell adhesion molecule (Lutheran blood group))
- C10orf143 (chromosome 10 open reading frame 143)
- C11orf68 (chromosome 11 open reading frame 68)
- C11orf71 (chromosome 11 open reading frame 71)
- C19orf81 (chromosome 19 open reading frame 81)
- C1orf122 (chromosome 1 open reading frame 122)
- C2orf76 (chromosome 2 open reading frame 76)
- C8orf82 (chromosome 8 open reading frame 82)
- CATSPERH (catsper channel auxiliary subunit eta)
- CCDC142 (coiled-coil domain containing 142)
- CTXN1 (cortexin 1)
- CUTA (cutA divalent cation tolerance homolog)
- DALRD3 (DALR anticodon binding domain containing 3)
- DNAJC30 (DnaJ heat shock protein family (Hsp40) member C30)
- DNAJC4 (DnaJ heat shock protein family (Hsp40) member C4)
- DOK5 (docking protein 5)
- DPM3 (dolichyl-phosphate mannosyltransferase subunit 3, regulatory)
- EIF4EBP3 (eukaryotic translation initiation factor 4E binding protein 3)
- EMX2 (empty spiracles homeobox 2)
- ERI3 (ERI1 exoribonuclease family member 3)
- FMC1 (formation of mitochondrial complex V assembly factor 1)
- FTCDNL1 (formiminotransferase cyclodeaminase N-terminal like)
- FUZ (fuzzy planar cell polarity protein)
- GLI4 (GLI family zinc finger 4)
- IFT22 (intraflagellar transport 22)
- IMPG2 (interphotoreceptor matrix proteoglycan 2)
- ING4 (inhibitor of growth family member 4)
- INO80B-WBP1 (INO80B-WBP1 readthrough (NMD candidate))
- KCNK15 (potassium two pore domain channel subfamily K member 15)
- KLHDC9 (kelch domain containing 9)
- KLHL14 (kelch like family member 14)
- LRTOMT (leucine rich transmembrane and O-methyltransferase domain containing)
- LTC4S (leukotriene C4 synthase)
- LYRM1 (LYR motif containing 1)
- MESP1 (mesoderm posterior bHLH transcription factor 1)
- MOSPD3 (motile sperm domain containing 3)
- MRPL53 (mitochondrial ribosomal protein L53)
- MTARC1 (mitochondrial amidoxime reducing component 1)
- MYL6B (myosin light chain 6B)
- NAA38 (N-alpha-acetyltransferase 38, NatC auxiliary subunit)
- NDUFAF3 (NADH:ubiquinone oxidoreductase complex assembly factor 3)
- NDUFS8 (NADH:ubiquinone oxidoreductase core subunit S8)
- NDUFV3 (NADH:ubiquinone oxidoreductase subunit V3)
- NPR1 (natriuretic peptide receptor 1)
- NSMCE1 (NSE1 component of SMC5/6 complex)
- OGG1 (8-oxoguanine DNA glycosylase)
- OST4 (oligosaccharyltransferase complex subunit 4, non-catalytic)
- PNOC (prepronociceptin)
- POLR2J (RNA polymerase II subunit J)
- PRRT3 (proline rich transmembrane protein 3)
- PTRHD1 (peptidyl-tRNA hydrolase domain containing 1)
- RNF5 (ring finger protein 5)
- RPL15 (ribosomal protein L15)
- RPL29 (ribosomal protein L29)
- RPL37A (ribosomal protein L37a)
- RPS25 (ribosomal protein S25)
- RWDD2A (RWD domain containing 2A)
- SIX5 (SIX homeobox 5)
- SLC25A38 (solute carrier family 25 member 38)
- SMDT1 (single-pass membrane protein with aspartate rich tail 1)
- SMIM7 (small integral membrane protein 7)
- SOX12 (SRY-box transcription factor 12)
- SPATC1L (spermatogenesis and centriole associated 1 like)
- STX5 (syntaxin 5)
- SYNE4 (spectrin repeat containing nuclear envelope family member 4)
- TADA3 (transcriptional adaptor 3)
- TCEA2 (transcription elongation factor A2)
- THAP8 (THAP domain containing 8)
- TIMMDC1 (translocase of inner mitochondrial membrane domain containing 1)
- TMEM179B (transmembrane protein 179B)
- TMEM223 (transmembrane protein 223)
- TMEM256 (transmembrane protein 256)
- TMEM42 (transmembrane protein 42)
- TREX1 (three prime repair exonuclease 1)
- TRPT1 (tRNA phosphotransferase 1)
- UBE2D4 (ubiquitin conjugating enzyme E2 D4)
- UBE2E2 (ubiquitin conjugating enzyme E2 E2)
- USE1 (unconventional SNARE in the ER 1)
- VPS37D (VPS37D subunit of ESCRT-I)
- WBP1 (WW domain binding protein 1)
- WT1 (WT1 transcription factor)
- ZBED11 (zinc finger BED-type containing 11)
- ZFPL1 (zinc finger protein like 1)
- ZFTRAF1 (zinc finger TRAF-type and ring finger containing 1)
- ZMYND12 (zinc finger MYND-type containing 12)
- ZNF32 (zinc finger protein 32)
- ZNF414 (zinc finger protein 414)
- ZNF467 (zinc finger protein 467)
- ZNF503 (zinc finger protein 503)
- ZNF580 (zinc finger protein 580)
- ZNF599 (zinc finger protein 599)
- ZNF691 (zinc finger protein 691)
- ZNF837 (zinc finger protein 837)
- ZSCAN1 (zinc finger and SCAN domain containing 1)
